Huntington disease-like syndrome due to C9ORF72 expansions
Homo sapiens, Orphanet rare diseases and associated genes

A rare, genetic neurodegenerative disease characterized by movement disorders, including dystonia, chorea, myoclonus, tremor and rigidity. Associated features are also cognitive and memory impairment, early psychiatric disturbances and behavioral problems.

Identifier: ORPHA:401901
Parent terms: is a Genetic neurodegenerative disease with dementia; is a Neurodegenerative disease with chorea; is a Neurodegenerative disease with dementia

Associated genes (1):
- C9orf72 (C9orf72-SMCR8 complex subunit): disease-causing germline mutation(s), PMID:24363131
